Organism: Homo sapiens
Source: Enrichr library DepMap CRISPR GeneDependency CellLines 2023
Set type: genes whose CRISPR knockout reduces the fitness of a cancer cell line
Resource: https://depmap.org/

Genes (541):
LTF, NDUFB2, MRPL11, C1QBP, RPS10, BRD7, NCOA6, UFC1, DROSHA, HESX1, MRPS30, RGS13, NDUFAF3, SELENOK, WARS2, SDHB, AGL, SHLD1, RRN3, ANGPTL5, QRSL1, GRAP, COA3, BBS10, CNN2,
MYCBPAP, NSMCE1, MRPL48, GTSE1, VGLL2, KAT2A, ISCA1, GPBP1L1, MRPS31, DNAJB6, CIRSR, EXTL2, SAXO6, SRGN, GRAMD2B, TFB1M, BARHL2, NDUFA10, YWHAZ, UBA5, ZNF593, ZNF222, NUCKS1, USP46, WRN,
NDUFA8, AKIRIN1, MTERF3, RAB5IF, PRORP, TMEM178A, ZFX, RPL6, ERP44, NKAPD1, RCOR1, NDUFB5, GLRX5, MRPL24, TXNRD1, LRRC43, CHD1L, RAPGEFL1, NGRN, DDX50, ALG8, CCDC137, LIAS, HNRNPH3, TMBIM4,
PPFIBP2, MRPL50, MRPS28, MRPL17, MAPK1IP1L, FERMT2, NDUFAF7, MTRF1L, ZBED11, EED, NEMP2, S100A10, TEFM, MRPS2, NANP, CNGA1, SPANXN4, LAMTOR4, FAM91A1, AP3S1, CDADC1, TYK2, BAP1, TOR2A, ADAM17,
PRKAG1, NDUFA6, LYRM2, DAZL, EVI2B, TRMT6, HIKESHI, NARS2, S100A12, RFK, CHST8, CFAP97D1, QTRT2, GABARAP, TMEM42, FAM220A, MRPL18, HSF5, PMM2, NDUFA2, SUGP2, CHP1, PCMTD2, EXOC8, PIK3R3,
TXNDC12, DEFB129, C2orf15, DHODH, RPL36A, C17orf75, DHRS11, SLC44A3, RTN4IP1, SLC39A10, CIMAP3, ATP5MJ, MRPL46, TACC3, PCNP, COA5, MRPS26, NMNAT1, MRPL54, TRAF2, RPL35A, PRCC, NDUFS2, CD55, ELOF1,
MRPL20, FAM171B, UBE2V1, FAM25A, MRPL15, BARD1, LACTB, LPGAT1, DIPK1A, FASN, EZH2, EEF1AKMT1, TAS2R39, CMA1, TSFM, RBIS, SGCD, WASF2, FAM222B, DENND10, MARK1, VTI1B, COXFA4, SEC14L2, KIAA1143,
ANKMY2, CACNB3, ZNF706, ZBTB37, PPP6C, EXT1, SPAG9, HIGD2A, PRUNE1, NME2, LCE1F, ATL1, RAB11A, RAB10, UQCRQ, TWNK, HES7, FCGR1A, PARP11, PFDN4, LLPH, SKAP2, THUMPD2, ATP5PO, DPY30,
MCMDC2, LGALS9, CSNK2A2, SEPHS2, SLC20A1, MRPL40, COX19, COIL, SCG5, AASDHPPT, GNA13, KIFBP, GCSH, KDM4C, YJEFN3, DNLZ, KLHL11, PYURF, UVRAG, HSD17B12, UGT1A5, ZNF486, CABCOCO1, METTL15, VDAC2,
RBM44, HAPLN2, ISYNA1, EFNB2, MKRN1, TMEM161B, TADA2A, DERL2, PTCD1, ITGB1, NDUFAF6, GPI, SIRT4, NPM1, PPP3CB, BRCA1, MRPS33, SUMO2, FDX1, RILP, NDUFAF5, MIEF1, ALG10, BTAF1, PCDHB2,
RHOT1, FGFR2, TM2D2, LPA, MRPS35, EEF1A1, PAIP1, SMG1, H1-2, DNAJA1, CTDNEP1, SLC25A40, VPS29, GON4L, ITIH1, HMGN5, IBA57, SULT6B1, LCE2C, MPPE1, SLC25A25, PPL, ACAD9, PTEN, ILRUN,
COX6C, TERB2, TJAP1, GALK2, CKS2, RPL7L1, EPOP, MRPL28, SCAF1, GTPBP8, IQCB1, PTPN22, VCL, VANGL1, VEZT, ATP6V0A1, ZNF425, COX4I1, FAM177A1, WDR36, DCAF6, MRPL58, NFKBIE, NDUFA1, LIPA,
RPL15, MRGPRX1, NIT2, NASP, MRE11, AGBL3, COQ3, COX11, EIF4G3, CNOT7, EHMT2, SPRR1B, IHO1, KRTCAP2, BOLA3, UFM1, MRPL19, C1S, TNS3, ABCD2, NDUFB8, NCKAP5L, NCKAP1, HENMT1, MRPS18C,
COX6B1, PPCS, MRPL3, COMMD8, EMC1, RBM4B, DRG1, PCGF1, RTKN2, MRPL16, FBXO43, ADSS2, PTK2, SLFNL1, PIGY, CEP126, TUBE1, UCHL5, ITGAV, ENSA, TAF6L, NEK5, PRPF39, RPL21, SHC3,
EMC2, RPUSD4, RDM1, TPRKB, TMEM165, BRD2, WDR73, NRDC, ADH5, TMX2, CFDP1, C1D, METTL17, VGLL3, RPSA, MANF, MTMR2, SCARF1, NDUFA12, TWF1, SLTM, SPCS1, C3orf62, NDUFS3, AURKAIP1,
PRKRIP1, NDUFB4, GTF2H5, MED19, CPAMD8, TMEM147, TXN2, SLC6A4, MTG1, SERP1, DHCR7, COCH, B4GALT3, MED7, UBE2H, STK3, FPGS, IFNA5, LRRC37B, TXNDC9, TLCD1, SLC30A9, SNTA1, RSAD1, AKNAD1,
FAAP20, CARS2, WDR44, NSUN4, THRAP3, SOS1, RCOR2, GRSF1, COPRS, TAF1D, KCNA2, NDUFC1, CWF19L1, TSLIG2, COMMD1, ZNF2, H2AC8, TSLIG3B, AKT1, CA5A, POC1B, STXBP3, PRKAG2, LMOD3, NFU1,
TRIM46, MRPL14, GGNBP2, MRPS18B, SRSF5, PTP4A1, NDUFAF4, GOSR1, LIN7C, SMCHD1, DLD, PPP1R3E, HSD17B10, DORIP1, RPL23A, RRAGA, MTF2, UQCRB, MRPL47, RPL13A, RPS2, OTUD4, ERCC4, UBIAD1, NOA1,
COQ7, ASNS, PTTG1, EP300, DARS2, DPM1, BNIP3, TUFM, RPL22L1, LIN9, CACNG3, YIPF3, CLCN1, TRNAU1AP, PHTF1, GATAD2A, EARS2, TMEM41B, MRPL1, GTF2I, POLG, PDCD5, XRCC2, TRAF4, BIRC2,
ACR, CTSG, POU2F1, ZNF91, REV3L, STARD7, CCDC30, RALGPS1, SLC19A2, RARS2, MRPS6, COMMD3, MPRIP, LARS2, DRAP1, UBFD1, BOD1L1, UNC119, SRI, MRPL9, DLX2, MRM2, SUZ12, LYRM7, MYCBP,
CYP3A43, SOX2, NDUFB6, COQ2, MRPL23, NDUFB1, GOT2, TMIGD1, NUP35, MRPS25, INTS4, SMS, MRPS27, SLC25A33, NDUFA13, EAF1, PIGW, TIMMDC1, ARL1, POM121, TAS2R5, SEC62, STAM2, ANKRA2, DDX17,
ICE2, SUCLA2, ARHGAP11A, TYW1, CNBP, HOXB9, PGBDF, SAT2, RICTOR, TMEM97, LUC7L2, SPAG5, SNRPD3, WDR70, ZNF441, ADAM10

Set: MFE-296
